Organism: Homo sapiens
Source: Enrichr library PFOCR Pathways 2023
Set type: genes read from a pathway figure of a published paper
Resource: https://pfocr.wikipathways.org/

Genes (11):
IFNG, TRAF3, IL6, IL21, IL10, TIRAP, CCL24, JAK2, TRAF6, STAT4, IL4

Gene set: PMC7365923 F1
Study: PMC7365923
